Organism: Mus musculus (genes given as human orthologs)
Source: Harmonizome dataset IMPC Knockout Mouse Phenotypes
Set type: phenotype
Association: gene-phenotype associations from phenotyping studies of knockout mice
Measurement: association by various assays depending on phenotype

Genes (44):
ACTG1, APBB2, AXIN2, CDK20, CEP135, CEP97, CNNM2, CWC22, DLG5, DNM1, DZIP1L, ESRP1, FUZ, GABPA, KRT14, L3MBTL3, MBD6, MMACHC, MYB, NALCN, PCCB, PCGF3, PMPCA, PTOV1, RAB34,
RBBP4, RBM22, RBM45, RGL1, ROR2, SCLT1, SMG5, SNAI2, TBC1D32, TBR1, TCTN1, TCTN3, TOGARAM1, UBR2, UFSP2, XPO1, XPO5, ZC3H11B, ZC3H4

Gene list: polydactyly
